hsa-miR-3125
Homo sapiens, Harmonizome dataset TargetScan Predicted Nonconserved microRNA Targets

Link: http://www.targetscan.org/cgi-bin/targetscan/vert_70/targetscan.cgi?mirg=hsa-miR-3125
Set type: microRNA
Association: target gene-microRNA associations predicted using nonconserved miRNA seed sequences
Measurement: association by computational motif search

Genes (698):
PTH2R BATF3 ZNF782 KRIT1 BAZ1A DDO ESYT3 RFTN2 GCFC2 KTI12 EXTL2 BTD PDE12 GLDC ATP6V0A2 ABHD10 ANO6 VWA5A RUBCN TMBIM6 ANTXR1 ALDH5A1 FGB ZFYVE26 LMBRD1
CDH19 LMBRD2 ZNF607 PIP ZNF626 GALR1 PDCL3 STYK1 ZNF566 KRTAP4-2 REEP1 CUL4A PLEKHA3 ATP7B CXorf38 CEP44 CTBS C4orf33 SERPINB9 PRKCH TTC14 DEPDC4 GXYLT1 NRG4 CTTNBP2
HLA-DRA GNB4 LUC7L2 HARS2 FOXD4L4 GPX1 RO60 CNTN3 NUP98 OR4N4 DNAH9 CD302 FOXD4L5 C15orf40 ITM2B STXBP3 CBFB PRDM1 APIP PKD1L2 ACP3 ESYT2 AP3M2 AGL DTD2
GDPD1 RPP38-DT NSF ARMCX1 METTL13 WFDC1 SERINC3 BTN1A1 TRA2A HERC3 SKA2 OTOR ZNF609 LINGO4 PANK3 HINFP BCCIP ARFRP1 LY75-CD302 CAMLG ASXL3 ITCH PLEKHB1 KLK3 POLQ
TDRD1 C20orf203 ASF1B LYSMD4 AQP10 XPO7 ATF7IP DPP8 ING1 SHLD1 ALDH3A2 TRIM8 BPGM RUMY1 CLEC14A COMMD9 ZNF548 KLF8 RIC3 BCAN IRF1 GLI2 CCDC190 KATNIP ZNF318
PCMTD1 MN1 COL6A2 LMAN1 SFRP1 CDCA8 PNOC EML4 ATRAID ENO2 GATA4 PRPF40A GUF1 FBXL2 NELL2 CBX4 SUCNR1 BSN RHOQ GSG1 CCDC34 JMY CENPF XIRP2 DNAJB6
CCN5 ASXL1 WDHD1 RNASEL ZNF367 STK39 SPINT3 RUMY2 EPS15 UPRT FOXD4 RALGPS2 RNF212 ARFGAP3 SPATS2 C17orf67 UBIAD1 KCNJ14 HAS2 VAMP8 IRF9 ZNF552 HOXB2 CCP110 RHOJ
KCNJ15 ZDHHC15 EFCAB13 ZNF346 TWSG1 STK35 PARP14 HNRNPR FANCD2 ATRX OLIG2 MKRN2 KRT74 CILP RUMY4 CLEC5A ADAMTSL5 MAT1A TOR1AIP1 ESRP1 ROBO1 ARHGEF35 PM20D2 CTPS1 CCNYL1
NUDT18 GIMAP2 IQCJ ZNF440 MR1 ZNF814 HSP90AA1 PHF20L1 PI15 CDH12 ZNF69 AFAP1L2 CFAP161 GCLC CLEC12B CES3 ZNF33A MFN1 GMNC KIAA1210 PHF3 SRP72 ENTPD1 AIRIM SLC5A7
ACE2 TCP1 FAF2 FMO1 RRM2B TMEM126B ELAC2 IKZF4 ARID4A MTMR7 KCNT1 SKAP2 EEF1AKMT1 PWWP2B RCBTB2 ZNF587B RANBP1 MYH15 SON ZNF627 DDX17 RAB31 TLL2 KLHL31 MON2
RCHY1 KCNE1 TTLL7 MAP7D3 EP400 DDX52 WSB2 MMACHC NQO1 DEFB129 MTA3 BNIP3 ATP11B CCDC140 C1S MCEE DGKB F9 VEGFC CT62 FOXD4L3 UBALD2 ARHGEF33 PDE7A IRAG2
PCED1B ZNF365 LAGE3 TRMT9B WWP1 BAG2 CCDC15 PTPRE PCDHAC1 SAMD9 THOC7 FOXD4L6 ENTPD5 TMED4 FOXD4L1 OR2L13 WDR48 PCDHA13 DCLK1 PCDHA12 PCDHA11 PCDHA10 MTMR10 ARHGAP24 PCDHA9
SORBS3 PCDHA2 PCDHA3 PCDHA1 CCNA2 CDC37 FKBP5 PCDHA6 AHCYL1 PCDHA7 PCDHA8 PCDHA5 PCDHAC2 PCDHA4 SHE SRP19 IGSF1 KLHL20 SRPX ZNRF1 SC5D PTK7 ST13 CMTR2 NMNAT1
SNHG28 ATP6V1H ADH6 SLC18B1 PIGR RNF168 ENO4 P2RY10 INTS6 HEYL TREM1 COL3A1 PURG SCRT2 FSD1L CUL5 MIS12 DZIP1L DYRK2 CLCA2 MED8 CELF4 TMEM39A SCAF11 ADAR
STOX1 ESRRG ATP8B3 PDE1C CAMK1D TNFRSF10A RAPGEF6 ZNF599 SPCS3 PSMD14 GFRAL PRRC1 AKAIN1 RPL27A NCOA5 LHX9 ORAI2 PHF6 HNRNPA0 SLC16A2 FPR2 NSUN7 NWD1 IMPACT MRPS27
PGGHG CYBB C5orf47 ALG9 IL23R SEC22C PDGFD TNFRSF1B TRIM22 ASCL4 GLRX NEFL TNMD CAPRIN1 C1orf162 CREG1 GTF3C4 DVL2 GOLGA6D GATM RAC1 HSPA13 OGA TSLIG1 TATDN2
IL18BP RNLS SLC18A1 GPX7 SLC23A1 ERI1 CNIH4 RBBP9 SMAP1 RIPOR2 SLC41A3 STARD7 TMED7-TICAM2 TMTC3 DACH1 IFNL1 COG5 FAABTP HCFC2 DSC3 NOX5 FBN1 NXF2B DLAT RAD51
LETM2 CTNNA1 DMD MANEAL SLC25A35 RARB NXF2 DERL1 FXYD7 SEC16B SGPL1 DKK2 CBX3 MRPS11 DTNBP1 PBX2 CLCN3 MIS18A GSDME NAV3 TM9SF3 PIP4K2C UNC5B CX3CR1 NKAIN3
DKK1 TTC1 CSPP1 FKBP10 LCE2B PIP4K2A ELK4 PAICS TRIM55 GABRP AHSA2P CD1D EGR4 SLC46A1 FAM107B CCDC179 ZNF474 KPNA3 RCC1 LCE1F PTPRZ1 MBOAT2 TPRG1 TMEM41B IRAG1
PEX11B DMP1 COL5A1 UBQLN3 ZNF280C EIF2AK1 CSNK1A1 PDE6A TRIAP1 TNFSF13B HNRNPLL MALT1 MUC20 SLMAP LAMB4 SPRYD3 BTBD7 TMEM140 CYP1B1 SIGLEC7 TMC2 SEMA4G NRCAM ARL3 HAUS1
ATP8A1 SPEN ASRGL1 FAM114A2 SSX4 UPK2 VPS37A SLC22A5 AIFM2 CASP14 SZT2 GNAQ SLC66A2 LIMD1 HDGFL3 RAPGEFL1 HAUS6 SEC22B MAPKAP1 ZNF671 AGA ARL15 INO80D GANAB ZNF776
TRDN SSX4B MFAP3 FYCO1 MACO1 ASB13 TBX5 HOXA3 CLEC6A HNRNPK ZC3H15 CIMIP6 RBM20 COX6C CLEC16A SIGLEC12 BTF3L4 ZNF202 SPTSSA ZNF561 UGGT1 GNL1 ENPEP ANKH NAA40
RAC2 PLGRKT TYMSOS ACTC1 AMOTL1 CPXM2 MLLT10 RFXAP ZBTB41 MAP3K21 COL4A4 HAO2 ELFN1 CFAP65 TUBB KCTD14 BMPR1B LINC03042 LRRC32 MTR RHEX RBPMS SLC4A1 HTN1 SLITRK2
RASL11B DCAF7 GABARAPL2 FAM133A HIP1R ACOX1 SATB1 AAR2 ATMIN C1D KRT73 CLPTM1L SMG7 NEUROD6 NDUFC2-KCTD14 CBR1 HPGD ZMAT3 PRTFDC1 LEFTY2 SSX5 SSX3 C1R POLA1 VIPAS39
WDR36 ZNF280B SMAD4 HTN3 ZNF619 CYRIB LRRC8C HCAR3 EXOC2 OSBPL6 ELOVL2 SSX2B EXD2 C20orf96 CHGA CNTLN SETD4 TRIM49C EGLN3 STK38 ENOPH1 DAP3 OCEL1 TP53TG3 BMP3
MLF2 ZNF33B PRPF38B ILDR1 POGK SULT1E1 CBS EIF2S3 GALNT4 GATAD2B KCNJ16 OR56A1 LILRA1 SSX2 CLDN4 PARG SENP3 TMEM165 HCAR2 FEZF1 ZFP3 TP53TG3B KRR1 NAXD SLC19A3
TRIM49 POC1B-GALNT4 SLC6A5 LOX CDCP1 MED12 NVL RAP2A INPP4A DEFB132 RABL2A APC AMER1 ATF5 C11orf87 CNGB1 LINC02897 RPL39 BIVM-ERCC5 SPICE1 SOCS7 STK10 ERBB4 BOLL DIDO1
DNAJB9 OVOL1 TMPRSS15 DERA SLC9A2 TMCC2 ERP29 STK17B IFT54 ERCC5 GNS TAX1BP3 APRG1 PEG3 SH3GL1 ANK2 OSBPL3 RNF128 KNG1 MAP4K4 SLC26A1 GET1 ZIC4
